GO term: antiviral innate immune response
Species: Macaca mulatta
Database: Gene Ontology annotations
Description: A defense response against viruses mediated through an innate immune response. An innate immune response is mediated by germline encoded components that directly recognize components of potential pathogens.
Identifier: GO:0140374
Parent terms: is a innate immune response; is a defense response to virus
Aspect: biological process
Evidence codes: IBA biological aspect of ancestor; IDA direct assay; IEA electronic annotation

Genes annotated directly (2):
- RIGI (RNA sensor RIG-I): involved in, IEA; IBA
- TRIM5 (tripartite motif containing 5): involved in, IDA PMID:18248090; IEA

Genes annotated directly: involved in, IEA (68):
AKAP1 APOBEC3G CGAS CLPB CXCL10 DHX15 DHX16 DHX35 DHX38 DUOX1 DUS2 EIF2AK2 HDAC6 HERC5 IFIH1 KAT2A KCNH7 MAVS MBL2 MID2 MX1 MYO1F NCK1 NLRP1 NLRP6
NMB NMBR OTUD4 PBLD PDE12 PHB1 PHB2 PML RELA RNF135 SENP7 SERINC3 SERINC5 SMARCA5 STING1 SYK TBK1 TNF TRAF6 TRIM10 TRIM11 TRIM13 TRIM14 TRIM15 TRIM21
TRIM25 TRIM26 TRIM27 TRIM28 TRIM32 TRIM35 TRIM59 TRIM6 TRIM65 TRIM7 TRIM8 UAP1 UBE2N UBL7 USP18 USP20 USP44 USP7

Genes annotated directly: involved in, IBA (6):
- DHX58 (DExH-box helicase 58)
- IFIT5 (interferon induced protein with tetratricopeptide repeats 5)
- OAS2 (2'-5'-oligoadenylate synthetase 2)
- OAS3 (2'-5'-oligoadenylate synthetase 3)
- OASL (2'-5'-oligoadenylate synthetase like)
- TRAF3IP3 (TRAF3 interacting protein 3)

Genes annotated directly: involved in, IBA; IEA (7):
- ZBP1 (Z-DNA binding protein 1)
- OAS1 (2'-5'-oligoadenylate synthetase 1)
- IFIT3 (interferon induced protein with tetratricopeptide repeats 3)
- ZDHHC1 (zinc finger DHHC-type containing 1)
- MORC3 (MORC family CW-type zinc finger 3)
- IFIT1 (interferon induced protein with tetratricopeptide repeats 1)
- IFIT2 (interferon induced protein with tetratricopeptide repeats 2)
